# CCL8

Organism: Homo sapiens
Source: Harmonizome dataset Guide to Pharmacology Protein Ligands of Receptors
Set type: ligand (protein)
Association: receptor-ligand (protein) associations by expert curation
Measurement: association by literature curation

chemokine (C-C motif) ligand 8. This antimicrobial gene is one of several chemokine genes clustered on the q-arm of chromosome 17. Chemokines form a superfamily of secreted proteins involved in immunoregulatory and inflammatory processes. The superfamily is divided into four subfamilies based on the arrangement of N-terminal cysteine residues of the mature peptide. This chemokine is a member of the CC subfamily which is characterized by two adjacent cysteine residues. This cytokine displays chemotactic activity for monocytes, lymphocytes, basophils and eosinophils. By recruiting leukocytes to sites of inflammation this cytokine may contribute to tumor-associated leukocyte infiltration and to the antiviral state against HIV infection. [provided by RefSeq, Sep 2014] (NCBI Entrez Gene Database, 6355)

Genes (5):
CCR1 CCR2 CCR3 CCR5 CCR8

Link: http://www.guidetopharmacology.org/GRAC/LigandDisplayForward?ligandId=6355
